# Muscle cell, Embryoid body

Organism: Homo sapiens
Source: CellMarker 2.0
Tissue: Embryoid body
Condition: normal

Marker genes (3):
- HAND1 (heart and neural crest derivatives expressed 1): single-cell sequencing (PMID 29622030)
- ACTC1 (actin alpha cardiac muscle 1): single-cell sequencing (PMID 29622030)
- APLNR (apelin receptor): single-cell sequencing (PMID 29622030)

Cell Ontology: CL:0000187
Papers: Mapping human pluripotent stem cell differentiation pathways using high throughput single-cell RNA-sequencing. Genome biology 2018 (PMID 29622030)
